Organism: Homo sapiens
Source: miEAA, miRTarBase mature

microRNAs (13):
- hsa-miR-335-5p
- hsa-miR-3183
- hsa-miR-5193
- hsa-miR-4723-3p
- hsa-miR-6845-3p
- hsa-miR-3679-3p
- hsa-miR-4667-3p
- hsa-miR-6769b-3p
- hsa-miR-6887-3p
- hsa-miR-7111-3p
- hsa-miR-6795-3p
- hsa-miR-6826-3p
- hsa-miR-20a-3p

microRNA set: TMEM45B
